protein serine/threonine phosphatase inhibitor activity (GO:0004865)
Homo sapiens, miEAA, GO Annotations indirect mature

microRNAs (207):
hsa-miR-30d-5p, hsa-miR-1283, hsa-miR-6873-5p, hsa-miR-1226-5p, hsa-miR-6856-5p, hsa-miR-296-3p, hsa-miR-5706, hsa-miR-6768-5p, hsa-miR-1250-3p, hsa-miR-96-5p, hsa-miR-520e-3p, hsa-miR-875-3p, hsa-miR-1271-5p, hsa-miR-4650-5p, hsa-miR-16-5p, hsa-miR-4420, hsa-miR-181b-2-3p, hsa-miR-4782-5p, hsa-miR-4486, hsa-miR-615-3p, hsa-miR-181b-3p, hsa-miR-9500, hsa-miR-505-5p, hsa-miR-1228-5p, hsa-miR-6128,
hsa-miR-335-5p, hsa-miR-4492, hsa-miR-7153-5p, hsa-miR-331-5p, hsa-let-7e-5p, hsa-miR-4514, hsa-miR-4768-5p, hsa-miR-367-5p, hsa-miR-375-3p, hsa-miR-3681-3p, hsa-miR-551b-5p, hsa-miR-762, hsa-miR-29c-3p, hsa-miR-221-3p, hsa-miR-4524b-5p, hsa-miR-34c-5p, hsa-miR-30d-3p, hsa-miR-3184-5p, hsa-miR-6885-5p, hsa-miR-548au-3p, hsa-miR-627-3p, hsa-miR-589-5p, hsa-miR-1298-3p, hsa-miR-4451, hsa-miR-4779,
hsa-miR-30a-5p, hsa-miR-4678, hsa-miR-6821-3p, hsa-miR-5011-5p, hsa-miR-103a-3p, hsa-miR-6891-5p, hsa-miR-222-3p, hsa-miR-486-3p, hsa-miR-874-3p, hsa-miR-526b-5p, hsa-miR-4498, hsa-miR-30e-5p, hsa-miR-298, hsa-miR-3940-3p, hsa-miR-34a-3p, hsa-miR-4692, hsa-miR-548v, hsa-miR-5189-5p, hsa-miR-187-5p, hsa-miR-191-5p, hsa-miR-6715b-5p, hsa-miR-520f-3p, hsa-miR-3187-5p, hsa-miR-6073, hsa-miR-1305,
hsa-miR-4533, hsa-miR-3925-5p, hsa-miR-6762-5p, hsa-miR-576-5p, hsa-miR-5681b, hsa-miR-483-3p, hsa-miR-4269, hsa-miR-378g, hsa-miR-6881-3p, hsa-miR-6846-5p, hsa-miR-520f-5p, hsa-miR-4652-3p, hsa-miR-6838-5p, hsa-miR-4295, hsa-miR-4263, hsa-miR-646, hsa-miR-146b-5p, hsa-miR-30c-5p, hsa-miR-1910-3p, hsa-miR-134-3p, hsa-miR-3126-3p, hsa-miR-4747-5p, hsa-miR-15b-5p, hsa-miR-33b-5p, hsa-miR-520b-3p,
hsa-miR-4764-3p, hsa-miR-6861-3p, hsa-miR-1207-5p, hsa-miR-6890-3p, hsa-miR-6840-5p, hsa-miR-137-3p, hsa-miR-6509-5p, hsa-miR-6758-5p, hsa-miR-301a-3p, hsa-miR-3936, hsa-miR-30e-3p, hsa-miR-526b-3p, hsa-miR-449b-5p, hsa-miR-1911-3p, hsa-miR-449a, hsa-miR-34a-5p, hsa-miR-4743-3p, hsa-miR-128-3p, hsa-miR-4469, hsa-miR-3166, hsa-miR-6734-5p, hsa-miR-197-5p, hsa-miR-3135b, hsa-miR-4763-3p, hsa-miR-5197-3p,
hsa-miR-653-3p, hsa-miR-6721-5p, hsa-miR-7114-5p, hsa-miR-30b-5p, hsa-miR-4671-3p, hsa-miR-6834-5p, hsa-miR-1285-3p, hsa-miR-3924, hsa-miR-4733-3p, hsa-miR-4524a-5p, hsa-miR-4467, hsa-miR-5196-5p, hsa-miR-34b-5p, hsa-miR-7150, hsa-miR-6848-5p, hsa-miR-26b-5p, hsa-miR-424-5p, hsa-miR-622, hsa-miR-6886-5p, hsa-miR-146a-5p, hsa-miR-130a-3p, hsa-miR-152-5p, hsa-miR-593-5p, hsa-miR-4275, hsa-miR-185-3p,
hsa-miR-142-3p, hsa-miR-7-5p, hsa-miR-2682-5p, hsa-miR-195-5p, hsa-miR-612, hsa-miR-3132, hsa-miR-30a-3p, hsa-miR-210-3p, hsa-miR-182-5p, hsa-miR-302c-3p, hsa-miR-6757-3p, hsa-miR-4423-3p, hsa-miR-15a-5p, hsa-miR-503-5p, hsa-miR-205-3p, hsa-miR-4672, hsa-miR-6511a-5p, hsa-miR-26b-3p, hsa-miR-130b-3p, hsa-miR-4742-5p, hsa-miR-454-3p, hsa-miR-516b-5p, hsa-miR-1299, hsa-miR-497-5p, hsa-miR-4430,
hsa-miR-6809-3p, hsa-miR-6784-5p, hsa-miR-3173-3p, hsa-miR-6804-5p, hsa-miR-6860, hsa-miR-877-3p, hsa-miR-216a-3p, hsa-miR-423-5p, hsa-miR-6845-5p, hsa-miR-4684-5p, hsa-miR-6505-5p, hsa-miR-8066, hsa-miR-3666, hsa-miR-320a-3p, hsa-miR-301b-3p, hsa-miR-328-5p, hsa-miR-1276, hsa-miR-6805-5p, hsa-miR-520c-3p, hsa-miR-3649, hsa-miR-6833-3p, hsa-miR-425-5p, hsa-miR-6832-5p, hsa-miR-190a-3p, hsa-miR-3652,
hsa-miR-340-5p, hsa-miR-1277-5p, hsa-miR-5089-3p, hsa-miR-374a-3p, hsa-miR-421, hsa-miR-449c-5p, hsa-miR-5001-5p
